Organism: Homo sapiens
Source: Gene Ontology annotations
Aspect: molecular function
Evidence codes: EXP inferred from experiment; IBA biological aspect of ancestor; IEA electronic annotation; NAS non-traceable author statement; TAS traceable author statement

Genes annotated directly (1):
- RPIA: enables, EXP PMID:14988808; NAS PMID:7758956; TAS; IEA; 1 more

GO term: ribose-5-phosphate isomerase activity
Catalysis of the reaction: aldehydo-D-ribose 5-phosphate = D-ribulose 5-phosphate.
Identifier: GO:0004751
Synonyms: 5-phosphoribose isomerase activity; D-ribose 5-phosphate isomerase activity; D-ribose-5-phosphate aldose-ketose-isomerase activity; D-ribose-5-phosphate ketol-isomerase activity; pentose phosphate isomerase (PPI); phosphopentoseisomerase activity
Parent terms: is a intramolecular oxidoreductase activity, interconverting aldoses and ketoses
